# glycogen synthase activity, transferring glucose-1-phosphate (GO:0061547)

Organism: Mus musculus
Source: miEAA, GO Annotations indirect mature

microRNAs (3):
mmu-miR-1251-5p mmu-miR-335-3p mmu-miR-122-5p
